TCX2 (AT4G14770) (part 1 of 2)
Arabidopsis thaliana, AGRIS AtRegNet

DAP-seq targets, PMID 27203113 (5245):
AT5G61510, AT2G23093, GH9B13, PDE135, AT5G39520, AT5G27238, AT4G31320, EMB2813, ELF4-L2, AT1G31990, ATBRXL2, MIR156c, PRB1, AT4G24950, AT5G43403, ABCG32, AT3G55080, AT1G53430, EXPB1, AT5G15670, AT3G60440, AT5G35510, AT5G38930, AT1G34575, AT5G67290,
AT4G14743, CBSX6, PFK6, AT1G63410, AT3G30391, ATHB-15, AT3G06600, AT2G14110, ETFBETA, AT2G02440, EXPA23, RH39, AT3G13310, AT4G18815, AT4G37175, ERF3, AT1G27210, GSTU15, AT1G67510, AT3G09680, AT2G33793, AT5G52020, AT3G22968, AMT1;2, AT2G13274,
AT5G09960, AT1G64700, EIF4E, AT1G60130, AT3G58676, AT2G14796, AT5G37170, AT5G39850, AT1G26921, AT1G07135, AT5G46325, AT1G06930, PK1B, ACS7, NAC067, AT4G17810, LHT7, AT5G39870, AT2G07510, AT3G45690, AT4G24630, AGL90, AT2G18150, AT1G44130, AT4G03824,
WRR4, BTI2, CRCK2, AT1G21864, AT5G45310, AT1G33190, GRF9, AT1G22460, ROC3, AT2G17787, AT1G21925, AT2G04031, AT2G10830, AT2G40720, ASG1, AT4G24130, AT5G29635, APL, TUF, AT2G10234, AT1G75460, GDU3, AT5G54200, AT4G15563, AT2G20650,
AT3G55677, AT5G43196, 3xHMG-box2, AT1G09470, MSL3, AT1G66345, WAVH2, AT1G26860, AT4G35720, MAKR6, AT4G03965, DIT2.1, AT4G11020, SULTR1;1, AT4G08520, AT1G26730, AT1G15410, AT5G44720, AT1G44707, AT3G44580, AT3G26760, AT1G66530, MPK17, AT4G33110, AT3G43128,
AT5G53790, AT5G22590, AT3G42796, GAPC1, AT4G21780, AT2G11690, AT5G50170, RGP2, AT4G08340, AT5G23970, SIS, AT5G34871, AT4G37022, RGXT2, RING, AT1G69450, AT1G55430, ERD4, AT3G29420, AT1G72540, CDF1, AT4G05594, UMAMIT44, AT5G16890, AT1G36622,
MYB80, AT4G29780, AT3G61610, AT2G43890, AT3G45260, AT3G42430, sks5, GALS1, ABCG24, AT5G28850, MAF4, AT5G28823, DPBF2, MYB112, AT2G46000, AT1G02260, AT3G29680, AT1G48610, AAP2, AT5G51590, AT5G06010, AT5G17850, AT1G67270, AT4G28025, AGL31,
AT3G24120, AT1G80620, AT2G37730, CYP5, AT5G50801, AT3G17680, AT4G08570, PUT2, WRKY27, AT4G28890, AT3G59340, AT1G11780, P58IPK, AT2G21520, AT2G11030, LCR46, BAM3, AT3G42090, AUF2, ANNAT3, AT3G43623, AT5G04380, ILL3, AT3G47280, AT3G29580,
AT1G51310, AT4G08263, ESB1, AT1G70518, AT4G17420, AT2G27080, AT3G31930, AT3G48900, AT3G13160, AT4G02530, WIH1, TTN7, UMAMIT30, AT3G45530, TUB2, AT5G33070, AT4G19950, AT2G15070, ADS1, AT1G02816, AT1G27580, OFP18, AT5G28225, AT2G46170, AT5G38540,
AT2G06810, AT2G13118, AT5G33240, AT1G47915, TBL15, CYCJ18, ATN1, AT1G70220, AT5G53205, AT1G24220, AP4.3A, AT3G05170, AT1G55240, AT1G34570, LCR15, HTB9, SIP3, AT2G05600, NIP4;2, AT3G52765, ICR1, AT3G29120, AT1G32810, AT1G55550, AT2G34350,
SAHH2, WRKY6, AT1G61900, AT5G32975, AT1G31730, AT1G44940, APO1, ELF5A-1, AT5G36960, PPOX, AT2G12500, RALFL15, AT2G28580, AT5G34905, AT2G20298, ABCA7, AT1G05380, ALDH12A1, RE2, AT2G16190, AT3G25210, LCR52, COR47, AT1G47765, AT3G20015,
USPL1, AT3G60850, AT2G35180, AT3G42622, AT3G24200, AT5G26810, AT1G37162, AT3G03970, SK4, AT2G31005, AT5G52280, AT5G29720, MIR867, AT1G50910, SSN2, AT5G43420, AT4G28703, AT2G15830, ALY1, SPPL2, AT1G73630, AT2G17410, AT3G32164, KAT1, MOS1,
AT5G64130, AT1G66540, AT4G04402, AT4G33080, AT5G37960, AT4G10815, XTH30, PYL6, PPI2, AT5G52690, AT5G45880, AT4G34760, ABCG17, AT5G35076, RPS10, AT2G16690, AT1G62370, SADHU5-2, AT4G04200, LCR56, AT2G16490, WRKY3, AT2G19160, AT1G62330, AT4G19420,
IDD11, OLEO2, CEP2, TIFY7, AT2G25950, AT3G47250, AT1G63630, MYB14, APS2, PI-4KBETA1, bZIP42, AT2G07090, AT2G22201, AT5G37440, ATS1, AT5G42500, AT5G48750, AT3G15480, RALFL22, AT4G14620, AT4G03926, CIPK8, AT1G26390, EMB2759, AT1G51210,
AT2G04235, AT5G06610, AT5G26630, PDV1, AT5G28285, AT5G57100, SAR1B, AT2G18600, MAN1, RNL, AT1G23910, AT1G35510, AT5G38340, AT1G21738, AT4G08820, AT1G72640, GATA5, AT2G06420, AT1G76960, AT5G44555, AT3G52561, AT2G29920, AT1G31720, TRM11, AT3G43660,
AT5G54569, AT2G06750, AT3G43360, AT5G22100, DWA1, AT1G49230, PYL4, GLX2-5, GPX8, UMAMIT2, PUP4, AT3G61118, AT4G17240, ZIP7, RIF10, CPZ, AT2G19802, ERF8, AT1G38140, AT4G32960, AT2G07540, ESK1, AT4G17000, AT4G13400, AT5G25930,
AT4G32800, LAZ5, PSAL, GA20OX1, KCS8, AT1G49560, AT5G10210, AT1G31274, AT3G22970, PDLP7, ATLP-1, AT4G07320, AT1G58110, AT4G25980, AT3G45775, HB5, AT2G04034, TUBG1, AT3G27270, ERF4, LEA3, RLM3, CYP89A5, AT3G28520, AT2G02205,
AT3G10200, AT3G29185, ATHB13, MT3, AT5G35160, ARF1A1C, AT3G02250, AT3G46140, AT1G41730, NCED2, AT2G07530, LCR37, CLE18, AT2G02190, AT1G30310, AT1G70080, AT2G38150, AT5G32628, SWEET10, AT1G43005, AT4G23090, AT3G27590, AT1G01310, AT4G04315, AT1G65845,
ATPXG2, KAC1, AT1G16170, AT5G02460, GLK2, RALFL27, ATP-PRT1, AT4G17915, TPPD, AT4G07790, AT5G50290, AT5G37650, SQP2, AT5G62240, AT3G25840, GLN1;4, DLAH, AT2G47640, LBD11, AT5G38940, AT1G14686, SMC3, AT2G16890, AT5G41840, AT2G25550,
FOLB3, AT5G53940, WOL, VCL1, AT3G60670, AT4G24200, AT5G61590, AT3G27886, AT4G23103, AIL6, AT3G29140, AT5G37010, VHA-A2, AT5G53700, AT2G12720, AT1G66810, AT4G04745, EIF2, AT1G33855, AT5G22555, AT3G45850, AT5G33253, AT3G05937, AT5G22520, AT5G45095,
AT5G28923, AT2G17043, AT4G17765, ARA-2, AT4G09100, MAPKKK19, AT4G10112, AT2G14843, AT2G17305, AT3G54390, GRXS13, AT2G19200, ACI1, AT2G18320, VSR2, AT2G02650, AT5G07810, EIL2, HMGB4, AT4G11945, AT5G22150, AT3G25880, AT4G20730, FLP, SUC2,
CHR34, AT2G46620, AT4G23760, AT3G11405, PSI-P, AT1G47565, AT1G57850, AT1G74010, AT3G43583, ATCSA-1, AT2G22790, DSEL, CYT1, PUM12, AT3G14670, XTH1, CEF, AT1G47480, AT3G28925, AT3G03080, AT1G77580, AGP31, PNG1, AT3G28720, AT3G09930,
ZAT, SHW1, AT5G36293, AT4G06748, U4.2, DXR, AT1G32920, AT1G58460, AT5G61412, CYP71, AT4G29310, UMAMIT26, GDU5, AT4G08871, AT1G36420, CRF10, ATPMEPCRC, DEK1, ATML1, AT2G11190, AT3G23190, AT5G45910, A/N-InvB, AT4G03800, AT4G24920,
EMB1075, HMA5, AT4G00315, UVH3, AT5G50130, AT2G16505, AT1G44542, NRT2.6, CVP2, NAKR3, AT5G66535, AT1G77960, AT4G18650, ftsh4, AT5G25010, AT4G12900, AT3G50020, AAE3, AT5G48175, AGD4, AT4G12405, EXO, WOX2, NIP2, AT1G09880,
AT5G28760, PTL, AT1G48100, AAP3, AT3G17570, AT2G38250, SEC3B, ROT4, VPS11, TMO6, AT5G26730, G18F, ERF15, AT4G01671, AT2G07789, NRPE3B, AT5G39470, MTO1, MEKK1, AT4G08230, AT2G23900, AT1G62978, PHT1;1, AT5G13070, AT3G44091,
AT3G30841, RLP12, CRF6, GATL3, AT4G32480, AT1G60330, AT5G06570, PMR5, AT2G06645, PRP40A, WRKY46, RR21, AT5G35605, AT5G28950, AT3G30380, AT3G44810, TOR1, AGP13, PMAT2, AT2G20410, MIR164c, AT3G20155, AT5G47300, AT5G54050, AT5G42290,
PSAD-1, AT3G25480, PRMT4A, AT1G47780, AAH, PMT2, AT3G42540, AT2G03958, AT4G10030, AT1G66210, PDCB5, AT1G35614, AT5G50423, ARP8, AT2G16905, AT1G61475, RABC2b, OBP4, AT1G14180, AT1G78330, AT3G48760, AT5G38100, AT1G30200, OSB3, CYP94B1,
AT4G29530, RAP2.9, AT2G48080, NCED3, THI2.2, BSL1, GATA1, AT1G48900, AT1G22420, AT4G22720, EDA39, AT4G15140, ABA3, MYC2, TBL8, AT3G52605, AT5G15190, AT2G18042, TBL41, AT2G13190, AT3G27965, AT5G56840, PUP18, AT1G33709, AT4G08420,
FAS2, AT1G68470, AT5G44520, AT3G29820, AT1G02650, AT4G03090, AT4G13615, AT1G02750, ATERDJ2B, AT1G13520, AT2G38780, PARVUS, AT1G29650, AT5G63087, ALDH11A3, AT2G16030, AT1G55546, AT3G30760, AT5G36210, AT1G36020, SERPIN1, AT3G55490, AT5G39895, AT1G63295, GSR2,
MGP, AT1G61320, ckl12, SYN2, AT5G37560, AGF1, TCP15, AT5G52710, CIPK19, AT1G17340, LIL3:1, AT5G37880, AT1G30540, AT3G12050, LBD37, AT2G07730, AT2G13770, AT3G30714, AT3G07510, AT4G14548, PEN1, AT1G68570, PIL5, AT5G26640, AT5G28710,
AT5G59360, AT3G49210, AT3G29255, AT5G37980, AT2G13145, AT5G26840, AT5G19875, AT2G04220, AT1G61330, AT1G17200, AT3G01710, AT5G37540, ETT, CRF4, PHS1, AT4G25386, AT5G37017, AT4G10895, AT5G55560, AT2G23960, AT3G08943, AT4G16045, PSEUDOSRKA, KAB1, LAG1,
AT3G47240, RPP4, FBA2, AT3G21680, AT3G07030, SARK, AT2G11600, AT3G50022, AT2G18162, NET1B, AT2G03580, AT5G41420, AT3G27540, LCR73, AT1G26761, OTP51, LURE1.1, SUN2, AT5G10560, AT5G26749, AT3G61560, AT4G08380, AT4G39360, EXPA15, TT1,
AT2G10611, MUR3, AT4G08645, ABCG18, AT5G50050, AT1G32290, AT3G02900, EMB2795, AT5G24593, AT1G32049, AT2G11830, RTFL14, AT1G29160, AT1G55210, MYB84, AT3G01260, AT5G33330, OST1, PME31, AT1G71360, CYP86A8, ICK1, AT5G66420, ANL2, PUB12,
AT5G18140, AT4G06549, UVR8, AT3G32160, AT5G28050, AT1G61105, FMO GS-OX1, KAS III, AT1G66690, PUM15, AT4G03113, BHLH32, XTH10, AT3G59450, SYP122, SRS5, BBX28, AT2G17500, AT1G55604, JAX1, AT2G25964, AT5G52545, AT5G64120, AT3G52955, AT5G24070,
NRPD2A, AT4G05370, AT5G47700, AT2G28401, AT1G63205, AT5G15120, ZIP5, p24delta5, AT2G14500, AT1G77460, AT4G16146, AT5G09820, bZIP70, AT5G26233, AGK2, AT1G40104, MYB7, DGR2, AIR3, AT1G41850, AT5G59770, AT3G09505, KDR, AT1G19380, AT2G07110,
AT1G33120, AT5G47980, GAE2, AT4G09987, AGL87, AT5G67050, AT3G29180, AT3G09140, RGP1, ARL1, AT4G11160, AT2G42100, IAA15, PRA1.F4, AT1G26220, PTB1, AT3G54570, MIF2, XTH28, LigB, PRP2, AT5G65040, AT2G35260, AT4G12150, ALN,
AT5G53900, ATM1, AT3G28295, CYP51G1, ATPD, AT2G03920, AT4G20450, MIR166b, NAC027, AT3G47000, AT1G29080, AT2G34590, AT2G16460, AT3G17130, AT1G61920, AT2G13335, AT4G24300, AT4G18395, AT5G64820, MYB93, AT3G47590, OFP17, MYB101, AT3G18720, AT3G33494,
AT3G02160, MYB34, TIC21, LCR20, AT3G28780, AT2G16015, AT1G36150, AT5G48460, AT2G07240, AT3G44000, AT4G30910, GTR2, AT3G30150, LACS2, CYCA2;3, AT5G50000, AT4G13885, AT1G69981, MYB86, AT4G14358, AT5G52880, AT1G49900, AT1G66630, AT4G19980, AT3G42700,
ACR10, AT1G43387, AT1G44094, AT5G44568, AT5G60700, AT1G43690, AT2G45780, BST1, AT3G28670, MGDC, AT3G32980, AT3G43352, AT2G05294, PUR7, AT4G24050, AT5G03810, SCPL43, AT3G13980, AT1G63840, AT3G19910, NST-K1, AT4G10520, AT2G01330, AT2G19220, AT5G46060,
AT3G44070, AT4G07415, AT2G04020, ANNAT1, AT5G24480, AT2G10940, AT5G52430, PBP1, ERDL6, AT5G60160, BOR4, AT2G14335, AT4G04957, AT5G28690, MKK10, AT3G28810, MIR162a, AT4G31980, AT2G19870, AT1G42525, AT1G38065, AT4G04320, AT3G52285, ATG8B, TAG1,
AT5G14230, HAP13, AT2G05645, FLA1, AT2G13160, AT5G04347, AT5G33200, AT2G04170, AT1G50410, AT1G45010, AT3G15548, TPX2, AT5G32625, AT2G04036, PTAC12, AT1G48010, CCP2, AT3G13000, AT3G61310, AT5G25410, AT5G64342, AT5G35610, AT5G44400, AT2G03510, AT4G10390,
AT5G20440, AT2G03540, AT4G06642, CYP96A5, AT2G30020, AT3G56210, AT5G28465, UCC3, GL2, AT1G51055, AT5G49320, AT2G44290, AT3G57540, AT4G36420, GATL10, AT2G03972, LCR63, AT4G18282, AT1G28375, AT1G35480, GSA1, AT5G01090, CRF8, AT5G51812, ETC1,
AT1G60410, AT1G31310, AT5G54340, AT5G35580, AT5G43930, AT5G09755, AT1G04910, AT5G38180, ACS6, AT3G57070, AT1G23500, AT2G24030, AT1G36933, AT5G54530, FAR8, AT4G37530, AT1G28510, AT2G37880, LEC2, AIF1, AT3G60650, AT3G30456, AT1G11740, AT4G18540, GATA2,
AT2G14840, AT2G16180, LTP, MPK2, CYP705A16, AT4G20930, ERF1, AT5G63480, AT2G05310, AT3G29800, CYP711A1, AT5G42310, NRT2.5, AUD1, DHNAT2, RECQ4A, AT2G01600, AT1G58280, AT2G01818, CBP20, G6PD6, AT5G42405, AT5G66650, GRP14, AT4G24590,
AT2G30820, RBL1, AT3G26240, AT5G38000, AT1G54610, AT3G30122, AT1G33840, AT4G09290, AT5G57785, AT5G43040, AT2G07400, AT5G35926, GPT2, ATL15, MIR847, LCR1, FRA1, AT4G19530, HDG8, AT3G27835, QUA1, AT3G18560, AT3G44940, AT1G32460, AT1G19840,
CSN5A, AT3G62200, AT2G26130, RAD23D, AT1G56350, AT3G32425, AT5G37140, IDD4, BIGYIN, AT2G03040, ACS9, MIR390a, LCR29, SUP, AT2G18890, AT3G46370, AGP14, AT2G26520, AT5G65925, AT1G35210, AT4G03635, AT5G17795, AT4G15050, ROPGEF5, AT3G29771,
ARFB1B, MAF3, AT1G70600, HAP8, AT5G38030, AT2G39851, TOPP8, AT3G46680, MC4, BEL1, BZIP17, UBP18, IRT1, UMAMIT27, MSL9, RGL1, AT2G06020, AT2G03850, AT5G03230, AT3G50665, AT1G80640, SERK5, CIPK22, AT2G10555, AT3G42390,
AT3G26486, TUB3, CLE42, AT5G46170, AT2G14247, AT3G54210, HSL2, AT3G32210, WUS, AT3G17740, AT2G42780, AT1G10750, UGT76B1, AT5G57710, AT1G56680, AT1G38149, ARF11, PIP5K9, AT5G11940, AT2G11165, AT4G05460, EMB2729, MYB83, AT2G05910, GEK1,
AT5G48830, AT5G42460, AT2G04115, FAP2, SPL9, AT1G79120, AT2G18560, AT3G32168, TSC10B, AT1G56210, AT5G10340, AT4G06608, CHL, UMAMIT31, AT4G33780, AT1G23037, AT5G02090, AT4G00880, AT5G58020, AT4G35750, CYP71B14, RLP16, AT1G75400, AT1G02470, AT1G04680,
AT3G29774, AT4G30230, AT1G22767, AT4G09770, AT1G47485, AT2G05830, AT5G15725, RER1B, AT2G23780, AT5G46300, AT5G58720, AT1G57775, AT2G40435, LSD1, ZW9, AT2G05786, AT1G29640, CRK39, MYB3, AT3G42410, AT4G08540, AT1G21928, AT3G21755, HDG3, AT1G35780,
EXO70A1, AT2G18670, AT5G35460, AT1G35610, AT1G30030, AT5G34849, AT5G59790, MYB78, AT1G72510, WPP1, GSTU20, M17, AT4G04600, ULP1D, RALF1, TO2, AT4G06676, AT4G06493, AT2G17723, AT1G33430, AT2G21840, UMAMIT35, XTH8, AT3G05975, AT4G31680,
HVA22H, AT1G72700, WPP3, ENP, AT5G35090, AT5G25920, PP2-B4, PIN1, AT1G56415, AT3G18940, NAC13, AT4G11310, MIR405b, WRKY21, NGA2, AT1G29670, NPQ4, AT2G07470, AT2G09800, AT3G24513, ASML2, PIN3, AT2G05230, AT2G17525, AT3G19940,
AT2G02600, AT4G06632, PTAC13, AT3G29265, AT3G10990, OXA1, TAS3, AT3G22072, AT4G10910, ABCG22, PR1, AT2G15420, GA2OX6, HA2, AT1G35333, AT5G37000, AT1G35790, AT4G33400, AT5G39590, AT5G44820, AT2G05510, AT1G75150, AT2G17110, AT1G05270, AT1G65985,
AT2G18090, SUVH7, AT2G02515, TRM34, AT3G32035, AT1G49310, CYP96A1, PRT1, AT5G59210, CNI1, ARD3, AT2G12880, AT4G08652, MIR405a, AT1G35537, NIG, AT3G15380, AT3G29772, AT2G04480, AT5G12930, AT5G02244, AT2G16670, AT1G63420, AT1G27090, KEA4,
AT3G42180, AT3G32914, CCT2, SAP18, ARAC5, AT1G34640, AT2G02290, ALDH3H1, NRPB3, CCR3, AT3G27520, AT1G47370, AT4G06539, AT1G65920, AT3G46270, NF-YA7, BEE3, G18E, CML11, AT5G38212, AT1G61550, AT4G08868, RIE1, PSAE-1, AT1G49260,
AZI1, AT2G26240, AT5G50840, AT3G29153, AT4G19400, AT4G02010, AT3G12620, AT1G49610, EMB1030, AT3G46360, AT1G33900, AT5G40640, AT3G31406, ABCC12, AT1G52470, CLPP3, AT4G29640, 4CL3, AT3G44935, MEE31, AT2G27315, ECT10, AT5G35120, AT5G09460, AHL22,
AT2G36200, AT5G18090, AT1G32570, AT5G25290, AT4G09660, AT2G37750, AT2G25690, IGMT3, ZCF125, SWEETIE, AT5G26760, AT5G28715, AT5G51845, RALFL4, AT4G13070, KAT2, AT2G24761, SCL5, emb2394, ATG8C, AT1G76954, PDF1A, AT1G80360, AT1G52370, AT5G28600,
AT3G07270, RSL1, AT1G42350, AT3G03272, AT2G07020, AT2G35880, COW1, BGLU1, AT1G04650, AT3G19550, FLA21, AT5G43035, AT2G27775, AT1G12600, CB5-B, AT2G14850, AT5G38690, AT1G21810, E13L3, AT1G31030, PGR5-LIKE A, AT2G06235, AT3G14530, AVA-P2, AT5G03090,
CYP82C3, AT3G52800, AT5G35200, AT5G62550, UGT71B5, AT4G20006, AT5G22270, GLL22, AT5G24320, CHLM, AT4G04990, AT1G14600, AT3G09280, SRFR1, EIF4B1, AT1G52615, AT4G07725, HB6, AT4G28830, AT4G11930, OASC, emb1273, AT3G46610, AT3G08030, AT2G18370,
AT3G13898, ACR8, SWEET3, AT3G49230, AT1G60783, HXK1, cwINV6, AT4G15650, AT4G39170, PGPS2, ABS2, AT5G29708, GDI, AT4G09890, TGG1, AT1G51802, AT4G36080, AT2G01050, ARLA1A, AT5G24230, AT1G76870, CRP4, MRN1, SCN1, AT2G10020,
AT5G13830, AT5G34832, AT1G48290, NPC3, AT5G48655, MYB6, AT1G37999, AT1G07175, AT5G37150, AT4G20480, AT2G24530, AT3G23040, CDF3, AT2G24615, AT4G18250, AT5G47050, ASA2, ABCG34, AT5G38240, MYB119, DCL4, PUB8, CYCD3;1, AT3G21980, AT1G54385,
AT2G28220, AT1G02460, AT5G25500, STP1, LTP12, GSA2, AT1G43150, AT4G14370, POLD4, AT5G55040, AT1G55700, SNG1, AT3G30745, AT4G07944, AT4G10630, PLDEPSILON, DD18, AT5G02870, AT3G29610, AT1G01355, AT3G58420, AT4G39520, AT1G29950, AT5G21100, SPL4,
TCP1, UMAMIT45, AT1G05550, AT1G62970, AT5G44582, AT3G59940, PDF2, PG2, LCR51, MYB39, AT4G03590, AT1G54905, SHOC1, CPN60A, AT1G27750, AT3G54460, AT2G22426, XIP1, EIR1, AT1G71900, AT1G33370, AT2G03700, AT3G25960, AT1G21920, AT5G30420,
KCS21, DGK5, AT2G46930, AT3G14172, AT5G42223, ARF20, SUVH1, AT4G19500, UGD2, AT5G53910, AT3G15680, VTE1, AT5G25757, PLP1, GF14 PHI, MYB96, FBW2, AT2G47540, AT5G44300, AT4G03876, AT5G40150, AT1G54320, AT5G52272, RR12, CYP71A15,
BGLU32, KCS18, AT1G49715, AT1G35590, AT3G02880, AT2G15260, AT5G15995, AT5G17830, AT5G28253, AT1G66900, AT3G42570, AT1G60095, AT4G28397, AT2G29240, AT5G24610, AT3G55665, AT1G47690, WAVH1, PI, NIA2, AT5G61660, AT3G46850, WVD2, AT4G14622, AT5G33315,
CEL2, AT1G52211, UND, AT2G34020, CLE4, AT4G12060, AT2G07486, AT1G32690, AT2G12945, AT1G35740, AT5G51105, AT2G15060, AT4G04460, AT3G17712, LCR8, DRP5A, AT3G22555, AT1G12100, SEH1H, AT2G03470, FEI2, AT3G44605, SUC5, RPT6A, PAP5,
AT1G41855, AT1G27110, AT5G37442, IRX15-L, IQD16, AT2G01410, AT2G44130, ICK6, AT1G31710, RPN1A, AT4G23670, HON5, CER7, AT3G52360, AT5G64343, AT3G19235, PnsL4, AT5G42235, TRM10, XTH21, AT3G42052, AT2G25370, AT1G78250, AT4G22580, AT1G51200,
AT2G30620, TET3, ZFP7, AT1G51330, BLH3, WIT2, AT5G21535, AT4G38200, MEA, AT1G76705, AT5G32540, EML2, AT5G28143, AT5G22970, ICK3, UGT78D2, AT1G45211, AT2G19880, DL1E, AT4G09340, AT4G04190, AT3G33055, PAP20, AT1G23950, AT2G26230,
ZIP3, AT2G38710, AT3G31023, AT3G10820, AT4G14105, ERF5, APRR4, AT2G40765, AT5G39460, AT5G40000, UMAMIT41, AT2G13000, ARCK1, AT3G27990, CYP71B19, AT1G72210, AT2G10270, PP2-B13, AT4G19190, AT5G36226, AT4G10890, AT5G45973, LAC2, AT3G07670, AT2G25697,
AT3G54940, AT5G17820, AT5G28712, AT3G23530, CYTC-2, ADG1, ILR2, GPAT3, AT1G14450, AT3G23245, AT4G37030, AT1G53050, AT2G14910, AGL44, AT1G43766, AT2G14190, AT1G10490, FLDH, AT4G03680, SKS6, AT5G17090, AT2G04790, P1R3, AT4G36820, AT3G30712,
AT4G08655, MEE44, AT5G10730, ATX1, NAC080, AT5G42640, DGK7, AT3G05260, SCAMP4, ELF5, AT5G35470, AT1G61667, NCED5, CLPP4, AT4G19510, RAD54, AT5G33806, CGR3, AT1G49440, AT3G43240, AT1G66930, AT5G60750, CLH2, AT4G15040, AT1G06640,
AT1G43610, AT2G42170, AT1G52905, AT1G03070, KCS17, AT3G43520, EIF4B2, AT2G30780, AT2G14950, AT2G39410, AT5G16030, AT5G66270, AT5G24080, RAT5, AT4G06750, GSTU6, EXPA19, AT1G30935, AT3G43990, WRKY10, SFR6, AT3G44245, AT5G41130, AT4G08035, AT2G05580,
AT3G10180, AT5G37795, AT1G14940, AT3G48660, AT3G21960, AT4G09647, AT4G02880, AT2G20070, AT5G02580, RR19, ACHT3, AT3G58193, LAP1, AT1G27120, WRKY65, RFR1, AT5G38096, AT3G57630, AT2G25520, AT2G28080, AT1G20735, AT5G37470, PDIL5-4, AT5G60000, AT5G28466,
AT5G45840, AT2G13975, AT4G18150, AT5G49870, CYP702A7P, AT4G08872, AT1G48550, AT2G27240, CLE19, EXPA14, AT3G15470, AT3G43740, AT1G74820, AT2G14045, CLE14, AT3G48550, AT5G20780, AT5G35830, AT4G37520, SKD1, KUP6, AT1G21440, TAF11b, AT5G50150, AT1G52510,
AT1G59930, AT3G04850, ENODL6, AT5G39240, AT5G29624, PGSIP1, AT5G42620, AT3G43420, AT1G44080, AT2G43340, AT5G27037, AT1G43310, MIR395e, AT4G22740, AT5G42330, AT2G26690, AT2G31850, AT2G01990, PLDGAMMA1, GH9B8, GATA7, SCRL10, AT2G38630, AT3G04732, SAG21,
ORP2A, ENODL4, GAMMA-TIP, XERO1, CYP81F3, AT1G49840, AT2G16080, AT1G05562, MCT1, MAKR4, LBO1, CYP96A4, TCP16, AT3G30200, DEG15, MYB3R-4, AT1G04790, AT5G35915, AT2G18840, AT1G32530, AT5G28200, AT5G27800, AT4G15060, IRX12, HVA22G,
TRM25, CRF9, CEL3, BGLU28, AT5G35425, AT1G47380, SUV2, AT3G47380, AT1G70900, AT2G25740, AT4G07935, KUP10, AT4G36600, AT1G63480, HEMA2, LPA2, NAC096, AT3G46487, ORP2B, AT2G12646, AT1G27620, CAM4, MIR394a, ACA10, AT4G34920,
AT1G13195, AT5G52530, NUB, AT5G06260, XTH29, AT3G43715, WOX8, AT4G34730, AT5G33390, AT1G50040, SPH1, AT3G27910, NUDT11, BLH5, AT4G37880, AT1G67250, AT1G57777, AT1G61620, AIB, MIR164b, LBD15, AT1G66173, UNE12, AT5G52140, EMB2745,
AT5G35030, AT5G46230, AT3G43550, PIP2E, AT5G22860, AT3G30685, AT5G20430, AT5G07330, FTSH8, AT2G28940, AT5G10950, AT1G23000, AT4G09012, AT1G27560, AT2G18530, TT5, AT1G67390, BLH4, AT1G58025, GSTU8, SQP1, PMT1, AT3G58090, MCM9, FUT12,
AT1G33050, AGD5, AT3G25610, AT5G54240, AT2G01900, AT3G29220, UBC31, MIR857, XTH17, AT1G31983, AT2G45180, HB21, AT1G72180, AT1G68030, AT1G59675, AT2G05920, AT5G28463, AT5G30495, AT1G04320, CPK5, RPT2, AT2G39360, AT1G76480, AT3G33133, AGL8,
ZFP2, AT3G52690, AT4G32475, AT1G44075, iqd9, LTPG1, AT2G30660, AT2G16220, CYP78A9, AT5G56530, PSBW, AT4G06609, SLAH1, AT4G01960, AT5G07800, AT1G30700, AT1G35950, AT4G32670, AT2G42290, AT3G30540, AT5G26610, AT3G59290, SCRL21, AT1G44045, AT3G48970,
AT5G12150, AT5G51740, APG7, AT5G43410, cPT8, AT2G45300, AT2G04730, RGTB1, AT1G28307, CPK22, IMS2, TOP1BETA, LOH2, AT1G67310, AT3G16080, AT4G37190, AT3G22136, AT5G27845, MUB6, AT4G27660, AT3G57380, AT1G52900, AT2G27505, AT5G28996, AT3G27880,
AT1G56220, PERK4, G4, LSH3, AT5G25280, AT5G20390, AT5G41530, AT2G05914, RWA3, AT5G30584, AT2G03390, AT1G53610, AT1G47900, AT5G25451, AT3G24615, AT4G12650, ADC1, GLP10, AT4G36120, AT3G27240, AT1G43020, AT4G06491, AT1G24485, AT2G11271, CYP710A2,
PDE337, PHT1;6, AT3G45320, AT5G51400, SON1, AT3G17350, CYP86A7, MYB0, AT3G52550, APT3, AT3G44713, TPR7, AT2G11380, AT5G25615, AT1G24577, YSL6, AT4G33040, AT4G24610, AT3G28650, emb1129, AT1G35960, AT1G36220, AT3G11350, AGT3, AT5G63190,
AT2G02210, GRP-3, AT5G57120, NRPE7, AT2G05441, AT1G33055, AT3G01160, AT1G44770, YUC5, AT3G22057, AT4G13100, CCOAMT, ERF11, AT3G30727, AT1G03960, RbcX1, AT2G10420, ATCTH, AT5G25360, AT1G29540, ACO2, OPS, NIP1, LHCB3, AT3G25590,
MIR157b, AT1G11700, AT5G28523, AT3G61500, AT2G03990, AT5G45280, STP12, AT5G27606, AT3G43570, AT3G50570, AT5G35430, AT1G16520, RALFL34, AT1G36580, AT5G37250, AT4G19720, AT1G37933, SYP31, LCR42, AT5G27140, BIG, AT2G16750, AT1G29100, AT1G69900, AT2G19140,
VRN2, AT2G05190, KRP2, AT1G44960, AT5G60945, GTB1, AT5G26080, AT2G31271, AT2G09862, AT5G51580, ABCI10, AT1G20990, AT1G37057, PIP2;8, AT2G15740, AT1G34545, CYP702A2, EMB1241, FYPP1, SGF29b, AT3G54070, AT5G30532, BZR1, AT4G27400, AT5G27930,
AT3G25660, AT5G59350, AT4G02110, AT5G03430, IBH1, AT1G72390, AT3G52700, AT5G26350, emb1345, AT3G49710, AT3G42420, AT3G56350, AT2G25255, AT4G28706, AT3G27025, AT2G16840, LBD27, AT1G34510, AT3G19080, AT3G10530, AO1, AT5G35918, GSTU23, NRPA2, AT1G56418,
PLL4, AT1G21990, AT1G19880, AT3G18310, AT3G24820, AT1G04900, ARF22, AT5G44260, LCR84, AT5G22170, CLC-A, COBL7, FBL17, AT4G22190, SMO1-1, CPK13, AT1G48820, AT3G44500, CYP79C2, AT5G40110, AT3G62630, AT1G63750, AT2G23985, EMB2768, AT5G42740,
AT2G16405, AT5G13140, AT1G03240, AT5G66950, AT1G29090, TAF5, AT3G45210, ELP, CIPK18, AT5G53420, XLG3, LCR50, AT2G28870, AT5G23212, TBL39, SFP1, AT1G78480, AT5G27495, AT2G06166, NRT2.2, SKIP2, MYB1, AT4G08710, AT1G09440, AT5G28824,
EMB2247, KIN11, AT1G03820, AT2G36690, AT4G11400, AT3G03855, ABF2, AT4G22265, AG, RAV1, MYB100, RRG, AT1G70020, LTP6, AT5G31927, AT3G26265, AT2G28570, AT1G62095, AT4G27240, FBS1, HA1, AT1G11540, AT2G18140, AT5G01250, MAX2,
AT1G14780, AT5G41890, AT5G16210, AT5G32850, AT4G37240, AT1G64910, TTG1, AT5G39120, AT5G60760, AT5G33420, AT1G23330, UMAMIT29, AT1G30780, IDD5, AT5G47290, GLOX1, AT5G46070, ILL6, AT1G25480, TOPII, RTFL16, AT5G36990, AT2G03260, SHP2, FOLB1,
AT1G77100, MAG2, AT2G04990, SCRL9, AT2G06845, AT5G28897, AT4G09850, FAAH, AT1G02660, HDA15, AT5G25050, AT3G22010, Cpn60beta4, AT3G25750, AT2G32430, AT3G42148, TH7, AT5G34560, AT1G20060, AT4G22960, AT5G04310, AT1G24200, scpl31, AT5G49448, AT3G50620,
AT5G14990, AT1G53070, AT1G64530, ddf2, AT4G09060, ESP, AT3G15530, AT5G48560, AT2G40760, SDS, AT4G03380, AT5G31807, SUB1, AT3G30330, AT1G49952, MRLK, AT4G01995, MYB27, AT4G27930, AT1G48640, AT1G45225, AT3G27329, AT4G14190, VPS26A, AT3G24490,
AT1G70400, AT1G62880, AT5G16990, AT5G52680, AT3G24790, Lhca5, MIR396a, FRS11, AT3G28140, AT5G12420, AT1G77750, AT1G34044, RLP42, AT4G09670, LAC7, AT1G17850, AT4G14135, AT5G29613, AT1G60890, LCR12, AT3G42460, ATM, AT2G20080, BPC5, AT3G29075,
AT5G04250, AT2G11150, AT5G60150, AT3G28990, MIR397a, AT5G45745, AT1G46192, OPT8, AT4G10300, AT2G05753, AT5G60330, AT1G67105, BIN2, AT4G17540, AT5G18661, MGH3, AT4G08630, AT2G20110, ENODL12, UMAMIT13, AT1G35820, AT1G49390, AT5G63170, ITPK4, AT1G59535,
AT5G20740, ABI3, AT5G43065, RABA5b, PAP11, AT4G03566, AT3G18770, AT4G04340, AT1G78170, AT3G44330, AT5G42567, AT4G09810, CSLB04, AT3G43730, AT5G17630, LOG8, AT1G09060, KUP9, AT4G04077, CPK14, AT3G29187, GolS7, AT4G17840, AT2G10537, AT3G32904,
ELP6, AT5G28886, AT3G28900, MYB77, LCR43, ABCC13, AT1G59920, AT3G43540, MIR169i, AT1G36732, CKS1, AT2G40680, AT1G36140, AT4G36791, AT2G42420, AT3G24506, AT1G42310, AT4G08025, MAKR5, AT2G05087, ARSK1, AT2G31345, AT1G66130, AT1G56675, AT3G43444,
AT1G35435, MYB29, SRO3, GA2OX2, AT3G52870, AT2G20030, CDKB2;1, AT4G07780, FUT11, ATX2, AT5G28060, ABCG21, AGP21, AT1G14960, AT1G43997, AT3G07210, AT5G26790, KAN2, AT5G37620, AT5G36260, AT5G21130, AT2G13850, AT1G13940, AT3G56570, RALFL20,
AT4G12950, RUG3, AT2G32795, NMT1, AT1G38131, HCS1, AT1G25530, AT1G68220, HON4, AT5G41640, MEE23, AT1G13370, AT1G34240, ALA1, AT3G43410, AT3G30778, AT4G08485, AT5G11412, AT5G42591, AT1G03350, AT1G43660, AT5G01860, AT1G78210, WRNEXO, TPPH,
AT1G11608, SPR1, AT3G42535, AT3G05110, AT1G13607, AOX2, AT1G53290, AT4G31190, PIRL3, AT5G65650, BAM2, LCR39, AT1G51300, AT3G29636, RABA1i, AT2G28990, AFH14, AT3G05250, AT4G09580, AT1G62650, MPK5, FC2, AT1G44030, AT1G53035, AT3G16590,
AT5G09461, AT5G23250, RECQ4B, AT3G31915, AT5G37872, GSTU27, ERH3, AT2G08986, AT2G22160, AT5G41300, OTS2, PUB9, AT2G05635, AT2G36550, MYC3, AT3G17940, AT1G19540, CYP87A2, AT5G19880, SUE4, AT3G30390, XTH16, RBL7, TSB1, MPB2C,
AT5G50915, HYH, AT5G38160, AT2G02590, AT5G27500, AT1G20940, AT1G64180, AT1G20360, AT3G44805, AT2G41980, AT5G19430, PUM11, NHX2, AT4G36520, AGL77, AT4G23820, TKI1, CYP51G2, AT3G45555, AT1G02870, ILR3, AT5G05600, AT3G32130, HAK5, TPS04,
AT3G23160, LPR1, ELM1, AT4G08690, AT1G52320, HHP2, WRKY53, AT3G51660, AT2G46630, AT1G33930, CM1, AT5G35118, AT3G21338, AT5G62620, AT2G23755, AT3G26750, AT3G33084, AT2G12490, AT2G12000, MUR4, AT5G67000, LAS1, AT1G36070, AGO2, AT5G40860,
AT1G31540, AT5G38610, AT1G62863, AT1G35420, AT4G13680, AT1G44140, AT3G45840, AT4G14290, AT3G20380, AT5G36090, SP1L4, AT1G68390, RIPK, AT4G09520, MYB48, AT5G28170, AT1G62290, HB-7, iqd17, AT2G13547, TAT7, AT1G01080, AT5G10946, GDU7, ABCB2
